autosomal recessive hypercholesterolemia
Xenopus tropicalis, Alliance of Genome Resources disease annotations

A familial hypercholesterolemia that is characterized by very high levels of low-density lipoprotein (LDL) cholesterol (usually above 400 mg/dl) and increased risk of premature atherosclerotic cardiovascular disease, and has material basis in autosomal recessive homozygous mutation in the low density lipoprotein receptor adaptor protein 1 gene (LDLRAP1) on chromosome 1p36.

Identifier: DOID:0090105
Synonyms: ARH; ARH1; ARH2; autosomal recessive hypercholesterolemia 1; autosomal recessive hypercholesterolemia 2; familial autosomal recessive hypercholesterolemia
Parent terms: is a familial hypercholesterolemia
Evidence codes: IEA electronic annotation

Associated genes (1):
- ldlrap1 (low density lipoprotein receptor adaptor protein 1): implicated via orthology, IEA based on LDLRAP1 (Hsa), Ldlrap1 (Mmu)
